GO term: host-mediated perturbation of viral genome replication
Species: Drosophila melanogaster
Database: Gene Ontology annotations
Description: A process in which a host organism alters or subverts viral genome replication.
Identifier: GO:0044827
Synonyms: modulation by host of viral genome replication; regulation by host of viral genome reproduction
Parent terms: is a host-mediated perturbation of viral process
Child terms with annotated genes: host-mediated activation of viral genome replication (1)
Aspect: biological process
Evidence codes: IMP mutant phenotype

Genes annotated directly (1):
- Jra (Jun-related antigen): involved in, IMP PMID:28691661

Further genes annotated to more specific terms (1):
Rack1
